Organism: Rattus norvegicus
Source: Reactome, Enrichment Map gene sets
Note: members projected from human orthologs

Genes (25):
Fgf1 Fgf16 Fgf17 Fgf18 Fgf2 Fgf20 Fgf23 Fgf4 Fgf5 Fgf8 Fgf9 Fgfr3 Frs2 Frs3 Gab1 Grb2 Hras Kras Nras Pik3ca Pik3r1 Plcg1 Ptpn11 Shc1 Sos1

Pathway: Downstream signaling of activated FGFR3
Identifier: R-RNO-5654708.1
